# interstrand cross-link repair

Organism: Arabidopsis thaliana
Source: Gene Ontology annotations
Aspect: biological process
Evidence codes: IBA biological aspect of ancestor; IEA electronic annotation; IGI genetic interaction; IMP mutant phenotype

Removal of a DNA interstrand crosslink (a covalent attachment of DNA bases on opposite strands of the DNA) and restoration of the DNA. DNA interstrand crosslinks occur when both strands of duplex DNA are covalently tethered together (e.g. by an exogenous or endogenous agent), thus preventing the strand unwinding necessary for essential DNA functions such as transcription and replication.

Genes annotated directly (5):
- AT1G79950 (RAD3-like DNA-binding helicase protein): involved in, IMP PMID:25516598; IMP PMID:25595823
- AT1G48360 (zinc ion binding/nucleic acid binding/hydrolase): acts upstream of or within, IMP PMID:25779053; IGI with AT5G08110 PMID:29577315 | involved in, IEA; IBA
- AT5G08110 (UBQ, helicase-c and DEAD-like helicase domain-containing protein): acts upstream of or within, IGI with AT1G48360 PMID:29577315; IGI with RAD5 PMID:29577315 | involved in, IBA
- AT5G50930 (Histone superfamily protein): acts upstream of or within, IMP PMID:24635147
- RAD5 (DNA/RNA helicase protein): acts upstream of or within, IGI with AT5G08110 PMID:29577315

Genes annotated directly: involved in, IBA (7):
- AT2G45700 (sterile alpha motif (SAM) domain-containing protein)
- SWI2 (switch 2)
- AT1G19025 (DNA repair metallo-beta-lactamase family protein)
- FANCM (DEAD/DEAH box RNA helicase family protein)
- AT5G60370 (exonuclease V-like protein)
- SNM1 (DNA repair metallo-beta-lactamase family protein)
- AT4G14970 (fanconi anemia group D2 protein)

Genes annotated directly: involved in, IEA (5):
AT5G03750 AT5G03450 AT4G29560 AT5G44010 AT5G65740

Further genes annotated to more specific terms (1):
- UVH1 (Restriction endonuclease, type II-like superfamily protein)

Identifier: GO:0036297
Synonyms: ICL repair
Parent terms: is a DNA repair
Child terms with annotated genes: nucleotide-excision repair involved in interstrand cross-link repair (1)
